# Macule

Organism: Homo sapiens
Source: Harmonizome dataset DisGeNET Gene-Phenotype Associations
Set type: phenotype
Association: gene-phenotype associations curated from genetic association studies
Measurement: genetic association by data aggregation from genome-wide association and other genetic association studies

A flat, distinct, discolored area of skin less than 1 cm wide that does not involve any change in the thickness or texture of the skin. (Human Phenotype Ontology, HP_0012733)

Genes (31):
- AKT1 (AKT serine/threonine kinase 1)
- HLA-DQB1 (major histocompatibility complex, class II, DQ beta 1)
- GJB2 (gap junction protein beta 2)
- GABRD (gamma-aminobutyric acid type A receptor subunit delta)
- ASXL2 (ASXL transcriptional regulator 2)
- SKI (SKI proto-oncogene)
- SDHB (succinate dehydrogenase complex iron sulfur subunit B)
- SDHC (succinate dehydrogenase complex subunit C)
- SNAI2 (snail family transcriptional repressor 2)
- TGM5 (transglutaminase 5)
- ADAR (adenosine deaminase RNA specific)
- TSC2 (TSC complex subunit 2)
- PIK3CA (phosphatidylinositol-4,5-bisphosphate 3-kinase catalytic subunit alpha)
- PORCN (porcupine O-acyltransferase)
- GJB6 (gap junction protein beta 6)
- KLLN (killin, p53 regulated DNA replication inhibitor)
- IKZF1 (IKAROS family zinc finger 1)
- HLA-DRB1 (major histocompatibility complex, class II, DR beta 1)
- AAR2 (AAR2 splicing factor)
- RERE (arginine-glutamic acid dipeptide repeats)
- CSTA (cystatin A)
- KCNAB2 (potassium voltage-gated channel subfamily A regulatory beta subunit 2)
- SDHD (succinate dehydrogenase complex subunit D)
- COL3A1 (collagen type III alpha 1 chain)
- SEC23B (SEC23 homolog B, COPII component)
- TSC1 (TSC complex subunit 1)
- KIT (KIT proto-oncogene, receptor tyrosine kinase)
- HLA-B (major histocompatibility complex, class I, B)
- PRDM16 (PR/SET domain 16)
- ELOVL4 (ELOVL fatty acid elongase 4)
- PTEN (phosphatase and tensin homolog)

Link: https://www.disgenet.org/browser/0/1/0/C0332573
